Organism: Homo sapiens
Source: TFLink, small- and large-scale evidence (part 2 of 2)

Targets, continued:
MYPN MYZAP MZF1 MZT1 MZT2B N4BP1 N4BP2L2 NAA35 NAA50 NACC1 NADK NAE1 NAIF1 NANS NAP1L3 NAPA NAPG NASP NAT1 NAXD NBAS NBN NBPF9 NBR1 NCAPG
NCAPG2 NCBP1 NCBP2 NCBP2AS2 NCBP3 NCEH1 NCF2 NCOA2 NCOA3 NCOA7 NCOR1 NCOR2 NDE1 NDFIP2 NDP NDST2 NDST4 NDUFA10 NDUFA11 NDUFA12 NDUFA3 NDUFA7 NDUFAB1 NDUFAF3 NDUFAF4
NDUFAF5 NDUFAF6 NDUFAF7 NDUFAF8 NDUFB5 NDUFB6 NDUFB7 NDUFB9 NDUFC1 NDUFC2 NDUFC2-KCTD14 NDUFS1 NDUFS2 NDUFS3 NDUFS4 NDUFS6 NDUFS7 NDUFS8 NDUFV1 NECTIN1 NEDD1 NEDD4L NEDD9 NEK1 NEK10
NEK5 NEK7 NELFB NELFE NEMF NEMP2 NES NET1 NEU1 NEURL2 NEURL3 NEUROD4 NF1 NFATC4 NFE2L1 NFE2L2 NFIX NFKBIA NFKBIB NFKBIL1 NFS1 NFYA NFYB NFYC NGEF
NHERF2 NHP2 NHS NIBAN2 NICN1 NIFK NIN NINJ2 NINL NIP7 NIPA1 NIPAL3 NKAP NKIRAS1 NKIRAS2 NKX3-2 NLE1 NLGN1 NLGN2 NLRP12 NLRP3 NLRX1 NMD3 NME1 NME2
NME5 NME9 NMNAT1 NMNAT2 NMRAL1 NMRK1 NOA1 NOAZFP NOC4L NOG NOL11 NOL6 NOL9 NOP10 NOP53 NOP56 NOP58 NOP9 NOXA1 NPAS2 NPEPL1 NPIPB8 NPLOC4 NPM3 NPR3
NPTN NPY2R NR1D1 NR1H2 NR1H3 NR2C1 NR2C2 NR3C1 NR3C2 NR4A1 NR4A2 NRBF2 NRBP2 NREP NRF1 NRIP1 NRP1 NRP2 NRTN NSA2 NSD1 NSD2 NSFL1C NSL1 NSMAF
NSMCE1 NSMCE2 NSMCE3 NSUN4 NSUN6 NT5DC3 NTHL1 NTNG1 NUAK1 NUB1 NUBPL NUCKS1 NUDCD2 NUDT17 NUDT3 NUDT5 NUDT9 NUFIP2 NUMA1 NUMB NUP107 NUP133 NUP153 NUP188 NUP43
NUP54 NUP58 NUP98 NUS1 NUTF2 NUTM1 NVL NWD1 NXPH4 OARD1 OASL OAZ2 OAZ3 OCC1 OCRL ODAD3 ODC1 ODR4 OGA OGDHL OGFOD2 OLFM1 OMA1 OR13G1 OR2A5
OR2M5 ORC1 ORC3 ORC4 ORMDL3 OSBP OSBPL10 OSBPL1A OSBPL2 OSBPL7 OSCAR OSCP1 OSER1 OSGEPL1 OSR2 OTOGL OTUB2 OTUD3 OTUD4 OTUD7B OTULINL OTX1 OVCA2 OVOL1 OXA1L
OXCT1 OXR1 OXTR P2RY2 P3H1 P4HA1 PAAF1 PAAT PABPC1 PABPC4 PABPC4L PACRG PACSIN2 PADI4 PAFAH1B2 PAFAH2 PAK2 PALB2 PALLD PAM PAM16 PAMR1 PAN2 PANK3 PANK4
PAOX PARL PARN PARP1 PARP12 PARP14 PARP2 PARS2 PARVA PASK PAX9 PAXBP1 PBK PBX1 PCBD1 PCBP1 PCBP2 PCBP3 PCBP4 PCDH1 PCDH10 PCDH15 PCDHA13 PCDHA8 PCDHB2
PCDHGB2 PCID2 PCLAF PCMTD2 PCNA PCNT PCNX1 PCNX2 PCNX3 PCNX4 PCSK1 PCSK7 PCYOX1L PDCD1LG2 PDCD4 PDCD7 PDCL PDCL3 PDE12 PDE2A PDE4D PDE4DIP PDE6D PDE8A PDE9A
PDF PDHX PDIA3 PDIA6 PDK2 PDLIM1 PDLIM5 PDP1 PDRG1 PDS5A PDSS2 PDXP PDZD2 PDZD9 PEF1 PEMT PEPD PER1 PER2 PEX1 PEX10 PEX12 PEX13 PEX14 PEX16
PEX2 PEX3 PEX5 PEX7 PFKFB2 PFKM PFN2 PGAP6 PGBD4 PGD PGS1 PHACTR2 PHACTR4 PHAF1 PHAX PHB1 PHB2 PHC2 PHC3 PHF12 PHF14 PHF19 PHF21A PHF7 PHGDH
PHKG1 PHLDA1 PHLDB1 PHOSPHO1 PHPT1 PHYHD1 PI3 PI4K2B PIERCE1 PIEZO2 PIF1 PIGB PIGBOS1 PIGC PIGG PIGK PIGL PIGM PIGT PIH1D1 PIK3C2B PIK3C3 PIK3CA PIK3R2 PIK3R3
PIK3R4 PIM1 PIP4P2 PIP5K1B PIPOX PITPNC1 PITPNM1 PITPNM2 PIWIL2 PKD1L2 PKIA PKIB PKIG PKM PKP2 PKP3 PLA2G4B PLAA PLAC9 PLAGL2 PLAT PLAU PLCB3 PLCB4 PLCE1
PLCG1 PLCXD3 PLD1 PLEC PLEKHA6 PLEKHA7 PLEKHA8 PLEKHB1 PLEKHG2 PLEKHG4 PLEKHG5 PLEKHH1 PLEKHM1 PLEKHM3 PLET1 PLGRKT PLIN2 PLK3 PLOD2 PLOD3 PLPP3 PLPP5 PLS3 PLSCR5 PLXDC1
PLXNA4 PLXNB2 PLXNB3 PMCH PMEL PMEPA1 PMFBP1 PMM2 PMP22 PMPCA PMPCB PNO1 PNP PNPLA6 PNPLA8 PNPO PNRC2 POFUT1 POFUT3 POGK POGZ POLA1 POLA2 POLD3 POLD4
POLE POLE2 POLG POLG2 POLL POLR1C POLR1H POLR2A POLR2B POLR2C POLR2H POLR2I POLR2J POLR2J3 POLR2K POLR3B POLR3E POLR3G POM121C POM121L2 POMGNT1 POMP POP4 POPDC3 POR
POT1 POU2F2 POU6F2 PPA2 PPAN PPARA PPARD PPARG PPCS PPEF1 PPHLN1 PPIA PPIB PPIH PPM1H PPM1J PPME1 PPP1R10 PPP1R12C PPP1R14B PPP1R15B PPP1R2 PPP1R26 PPP1R37 PPP1R3F
PPP1R7 PPP1R8 PPP1R9A PPP1R9B PPP2CB PPP2R1B PPP2R2A PPP2R5B PPP3CA PPP3CB PPP4R3A PPP4R3B PPP6C PPP6R1 PPP6R2 PRAME PRCC PRCD PRCP PRDM1 PRDM10 PRDM4 PRDX1 PRDX6 PRELID2
PRELID3A PRELID3B PREP PREPL PREX1 PRH1 PRICKLE4 PRIM1 PRIM2 PRKAA2 PRKAB1 PRKAB2 PRKAG1 PRKAG2 PRKAR1A PRKCE PRKCH PRKCSH PRKG1 PRKG2 PRKRIP1 PRLR PRMT2 PRMT5 PRMT6
PRMT7 PRNP PRP4K PRPF18 PRPF19 PRPF31 PRPF38A PRPF38B PRPF39 PRPF4 PRPF40A PRPF40B PRPF6 PRPF8 PRPSAP2 PRR11 PRR13 PRR14 PRR14L PRR3 PRR4 PRR7 PRRC2C PRSS23 PRTG
PRUNE1 PRXL2B PSMA1 PSMA3 PSMB1 PSMB3 PSMB4 PSMB5 PSMB6 PSMB7 PSMC1 PSMC2 PSMC3 PSMC3IP PSMD1 PSMD11 PSMD12 PSMD14 PSMD2 PSMD9 PSME3 PSME3IP1 PSMF1 PSMG2 PSMG3
PSMG4 PSORS1C1 PSPH PSTK PTBP1 PTBP3 PTCD1 PTCD2 PTCH1 PTDSS2 PTEN PTGER4 PTGFR PTGR1 PTH1R PTK2 PTK2B PTK7 PTMA PTMS PTPA PTPN21 PTPN22 PTPN23 PTPRA
PTPRE PTPRF PTPRH PTPRM PTTG1 PTX3 PUM3 PURB PUS1 PUS10 PUS3 PUS7L PWWP2A PXK PXMP2 PXN PYCR1 PYCR2 PYM1 PYROXD2 PYURF QTMAN R3HCC1 R3HDM1 RAB11A
RAB11B RAB11FIP5 RAB12 RAB18 RAB27A RAB30 RAB31 RAB37 RAB3C RAB3D RAB3GAP1 RAB3IL1 RAB3IP RAB4A RAB5B RAB5IF RAB6A RABAC1 RABEPK RABGAP1L RABGEF1 RABGGTA RABL2B RABL3 RACGAP1
RACK1 RAD1 RAD21 RAD23B RAD51B RAD54B RAD54L RAD9A RAD9B RAET1E RAET1L RAG1 RAI14 RALGAPA1 RALGPS1 RALGPS2 RAMAC RANBP1 RANBP2 RANBP6 RAP1B RAPGEF1 RAPGEF2 RAPGEF5 RAPH1
RARA RARS1 RARS2 RASA2 RASAL2 RASGEF1C RASGRP3 RASL11A RASSF8 RAVER1 RBBP5 RBBP7 RBBP8 RBFOX2 RBL2 RBM15B RBM17 RBM25 RBM28 RBM3 RBM41 RBM42 RBM48 RBM5 RBM6
RBMS1 RBPJ RCAN1 RCAN3 RCE1 RCOR1 RCOR2 RCOR3 RDH10 RDH11 RDH13 RDH5 RECQL RECQL4 REEP5 REG4 RELCH RELT RER1 RERE RERG RERGL RESF1 REST RETREG3
RETSAT REXO1 REXO4 RFC3 RFFL RFT1 RFWD3 RFX1 RFXANK RFXAP RGL2 RGP1 RGS20 RGS3 RGS4 RGS6 RGS9 RHBDD1 RHEB RHOBTB2 RHOBTB3 RHOC RHOF RHOH RHOT2
RIBC1 RIC1 RIC8B RIGI RINT1 RIOK3 RIOX1 RIPK4 RLF RMC1 RMND1 RMP64 RNASE11 RNASE4 RNASEH2A RNASEH2C RND3 RNF10 RNF11 RNF123 RNF13 RNF130 RNF135 RNF139 RNF144B
RNF145 RNF149 RNF150 RNF166 RNF168 RNF181 RNF19A RNF19B RNF212 RNF214 RNF217 RNF222 RNF25 RNF32 RNF4 RNF43 RNF6 RNFT2 RNGTT RNPS1 ROBO1 ROBO3 ROBO4 ROCK2 ROMO1
ROPN1L ROR1 RPA3 RPAP1 RPF1 RPGR RPH3AL RPL10 RPL12 RPL13 RPL17 RPL17-C18orf32 RPL19 RPL21 RPL22 RPL24 RPL26 RPL26L1 RPL27 RPL27A RPL29 RPL3 RPL30 RPL35 RPL35A
RPL36 RPL36A RPL36A-HNRNPH2 RPL37 RPL38 RPL39 RPL6 RPL9 RPLP1 RPN2 RPP14 RPP25L RPP40 RPRD2 RPRM RPS11 RPS15 RPS18 RPS19 RPS20 RPS25 RPS26 RPS27 RPS28 RPS29
RPS3 RPS4X RPS6 RPS6KA1 RPS6KA2 RPS6KA6 RPS6KC1 RPS7 RPS9 RRAGA RRAS RRAS2 RREB1 RRM1 RRM2B RRP15 RRP36 RRS1 RSAD1 RSBN1 RSF1 RSPO2 RSPRY1 RSRC2 RSRP1
RTCB RTEL1 RTF2 RTL5 RTL8A RTL8B RTL8C RTL9 RTN2 RTN3 RTN4 RUBCN RUBCNL RUFY4 RUNX1 RUNX2 RUSC1 RUSF1 RUVBL1 RUVBL2 RWDD1 RWDD2A RWDD3 RYR2 RYR3
S100A1 S100A10 S100A11 S100A13 S100A14 S100A16 S100A2 S100A3 S100A4 S100PBP SAAL1 SACK1A SACM1L SAE1 SAMD14 SAMD4A SAMD8 SANBR SAP130 SAPCD2 SAR1B SARS1 SARS2 SART1 SASS6
SAT1 SATB2 SAV1 SAXO1 SBDS SBF2 SBNO1 SBNO2 SCAF1 SCAI SCAMP1 SCAND1 SCAND3 SCAPER SCARA5 SCEL SCFD1 SCG5 SCGB1D2 SCMH1 SCN3A SCNM1 SCNN1A SCNN1D SCO1
SCOC SCP2 SCPEP1 SCRIB SCRN2 SCYL1 SCYL2 SDAD1 SDCCAG8 SDE2 SDF2 SDHAF2 SDHC SDHD SDK2 SDSL SEC13 SEC14L1 SEC14L2 SEC22A SEC22B SEC23B SEC23IP SEC24C SEC61A1
SEC61G SEC62 SEH1L SEL1L SEL1L3 SELENBP1 SELENOH SELENOK SELENOW SEM1 SEMA3A SEMA3D SEMA4C SEMA5A SEMA5B SEMA6C SEMA6D SENP1 SENP8 SEPSECS SEPTIN11 SEPTIN9 SERBP1 SERF2 SERP1
SERPINB7 SERPINB8 SERPINE2 SERTAD2 SERTAD3 SETD1A SETD3 SETD4 SETD5 SETDB1 SETX SF3A1 SF3A3 SF3B2 SF3B6 SFN SFSWAP SFT2D2 SFTA3 SFXN5 SGK1 SGMS1 SGPL1 SGSM3 SGTA
SH2B1 SH2D1B SH2D3C SH2D5 SH2D6 SH3BGRL3 SH3BP1 SH3BP4 SH3D19 SH3KBP1 SH3RF2 SH3YL1 SHARPIN SHB SHF SHLD1 SHOC2 SHROOM2 SHTN1 SIAH1 SIAH2 SIDT2 SIK3 SIKE1 SIM2
SIPA1 SIPA1L2 SIPA1L3 SIRT1 SIRT2 SIRT4 SIRT7 SIVA1 SIX2 SIX4 SIX5 SKA2 SKA3 SKI SKIC2 SKIC8 SKIDA1 SKIL SKP1 SLAMF9 SLC11A2 SLC12A6 SLC12A8 SLC16A1 SLC16A14
SLC16A3 SLC17A8 SLC18B1 SLC1A1 SLC1A4 SLC20A2 SLC22A11 SLC22A23 SLC22A4 SLC24A4 SLC25A12 SLC25A13 SLC25A23 SLC25A24 SLC25A25 SLC25A28 SLC25A3 SLC25A32 SLC25A36 SLC25A39 SLC25A4 SLC25A40 SLC25A45 SLC25A46 SLC25A51
SLC26A5 SLC26A6 SLC26A7 SLC26A8 SLC27A4 SLC27A5 SLC2A1 SLC2A4 SLC30A5 SLC30A6 SLC33A1 SLC33A2 SLC35A5 SLC35B1 SLC35B3 SLC35D1 SLC35D2 SLC35E2A SLC35F5 SLC35F6 SLC36A3 SLC36A4 SLC37A2 SLC38A6 SLC39A11
SLC39A13 SLC39A3 SLC39A8 SLC39A9 SLC41A1 SLC41A2 SLC44A1 SLC45A4 SLC4A1AP SLC4A2 SLC4A5 SLC4A7 SLC4A8 SLC52A2 SLC67A1 SLC6A6 SLC71A1 SLC7A11 SLC7A6OS SLC7A7 SLC9A1 SLC9B1 SLCO4A1 SLF1 SLF2
SLITRK6 SLMAP SLPI SLU7 SLX4 SLX4IP SLX9 SMAD1 SMAD3 SMAD6 SMAD7 SMAGP SMAP2 SMARCA2 SMARCAD1 SMARCAL1 SMARCC1 SMARCC2 SMARCD1 SMARCD2 SMARCD3 SMC1A SMC4 SMC5 SMC6
SMCO2 SMCO4 SMG5 SMG8 SMIM20 SMIM30 SMIM36 SMIM8 SMPD4 SMS SNAI2 SNAP23 SNAP47 SNAPC1 SNAPC3 SNAPC5 SNIP1 SNRNP70 SNRPB SNRPB2 SNRPE SNRPG SNTB2 SNU13 SNW1
SNX1 SNX10 SNX12 SNX14 SNX15 SNX16 SNX17 SNX19 SNX21 SNX5 SOCS3 SOD2 SOD3 SON SORBS2 SORBS3 SORL1 SOS1 SOX6 SP1 SP100 SP2 SP3 SPAG1 SPAG8
SPART SPATA17 SPATA6 SPATS2 SPDL1 SPECC1 SPHK1 SPICE1 SPIDR SPIN4 SPINK13 SPINT2 SPIRE2 SPMIP4 SPNS1 SPOCD1 SPOP SPPL2A SPPL2B SPRED1 SPRED2 SPRING SPRY1 SPRY2 SPRY4
SPRYD4 SPSB1 SPTLC1 SPTLC3 SPTY2D1 SPX SQOR SQSTM1 SRC SRD5A3 SREK1IP1 SRFBP1 SRGAP1 SRGAP3 SRI SRP19 SRP72 SRPK2 SRPRA SRPRB SRPX2 SRRM1 SRRM3 SRRT SRSF1
SRSF11 SRSF5 SRSF6 SRSF7 SRXN1 SS18 SS18L2 SSBP2 SSBP3 SSC5D SSR2 SSR3 SSU72 SSUH2 ST3GAL1 ST7 ST7L ST8SIA4 STAG2 STAMBP STAMBPL1 STAP2 STARD13 STARD3 STARD6
STAT1 STAT6 STC2 STEAP1 STEEP1 STIL STIM1 STING1 STK10 STK17A STK25 STK3 STK36 STK38L STK40 STMN1 STMN3 STMP1 STOML2 STON2 STPG1 STPG2 STRAP STRIP1 STRN3
STRN4 STT3A STUM STX10 STX16 STX16-NPEPL1 STX18 STX1A STX3 STX4 STX6 STX7 STX8 STXBP1 STXBP3 STYK1 STYXL1 SUCLG1 SUGCT SULT1B1 SULT6B1 SUMF2 SUN1 SUN2 SUOX
SUPT4H1 SUPT7L SURF1 SURF2 SUSD1 SUSD6 SVIL SVIP SWAP70 SYBU SYCE2 SYF2 SYMPK SYNE1 SYNE2 SYNJ1 SYNJ2 SYNM SYP SYPL1 SYS1 SYS1-DBNDD2 SYT1 SYT12 SYT14
SYT17 SYT5 SYT7 SYT8 SYTL1 SYTL2 SZRD1 TAB3 TACC2 TACC3 TACO1 TAF10 TAF11 TAF13 TAF1A TAF1C TAF1D TAF5 TAFA2 TAGLN2 TAMM41 TANGO6 TAOK1 TAOK3 TAP2
TAPT1 TARS2 TAS1R1 TAS2R14 TASOR TASP1 TATDN1 TATDN3 TBC1D1 TBC1D10B TBC1D12 TBC1D13 TBC1D19 TBC1D2 TBC1D22A TBC1D31 TBC1D5 TBC1D8 TBC1D8B TBCB TBCCD1 TBL1X TBP TBR1 TBX3
TBX6 TBXAS1 TCEA2 TCEAL4 TCEANC TCERG1 TCF12 TCF3 TCF4 TCF7 TCF7L2 TCHP TCIRG1 TCP1 TCP11L1 TCP11L2 TDP1 TDP2 TDRD7 TDRKH TEAD1 TEDC1 TEFM TENM1 TENT5D
TEPSIN TERF2 TEX15 TEX2 TEX48 TFAP2A TFAP2C TFDP2 TFE3 TFEB TFF1 TFF3 TFIP11 TFPI TFPT TFRC TGDS TGFBI TGFBR2 TGFBR3 TGIF1 TGM2 TGOLN2 THADA THAP1
THAP10 THAP9 THBS4 THEM4 THOC1 THOC2 THSD7A THTPA THUMPD1 TIA1 TIAM1 TICAM2 TICRR TIGD1 TIGD3 TIGD6 TIMM10B TIMM22 TIMM23 TIMM29 TIMM44 TIMM8B TIMM9 TIPARP TJAP1
TJP1 TK2 TLCD1 TLCD3B TLCD4 TLCD4-RWDD3 TLDC2 TLE4 TLE6 TLK2 TLL2 TLN2 TLNRD1 TM2D2 TM4SF1 TM4SF19 TM4SF4 TM7SF2 TM9SF2 TM9SF4 TMA16 TMA7 TMBIM1 TMBIM6 TMC1
TMC7 TMCC1 TMCC2 TMCC3 TMCO2 TMCO6 TMED10 TMED2 TMED7 TMEM101 TMEM105 TMEM121 TMEM126A TMEM126B TMEM127 TMEM131 TMEM132A TMEM134 TMEM138 TMEM144 TMEM154 TMEM161B TMEM167B TMEM168 TMEM179B
TMEM184A TMEM185B TMEM186 TMEM192 TMEM205 TMEM222 TMEM232 TMEM237 TMEM243 TMEM248 TMEM25 TMEM256 TMEM256-PLSCR3 TMEM260 TMEM39A TMEM41A TMEM41B TMEM50A TMEM63A TMEM69 TMEM70 TMEM79 TMEM87A TMF1 TMPRSS3
TMSB10 TMSB4X TMTC3 TMUB1 TMX1 TMX4 TNC TNFAIP3 TNFRSF10C TNFRSF1A TNFRSF8 TNIK TNIP1 TNK2 TNNC2 TNNT1 TNNT2 TNPO1 TNRC18 TNRC6B TNRC6C TOB1 TOB2 TOGARAM1 TOM1L2
TOMM22 TOMM40 TOMM40L TOMM7 TOP2B TOP3B TOP6BL TOPORS TOR1A TOR1AIP1 TOR1AIP2 TOR1B TOR2A TP53 TPD52 TPD52L1 TPH2 TPI1 TPK1 TPM1 TPM3 TPP2 TPR TPRA1 TPRG1
TPRKB TRABD TRABD2B TRAC TRADD TRAF3IP2 TRAF6 TRAJ61 TRAJ7 TRAK1 TRAM1 TRAM2 TRANK1 TRAP1 TRAPPC1 TRAPPC14 TRAPPC2 TRAPPC2B TRAPPC4 TRAPPC9 TRAV36DV7 TRAV40 TRAV5 TRBV13 TRBV14
TRBV30 TRDMT1 TREX1 TRGV9 TRIB1 TRIB3 TRIM15 TRIM2 TRIM27 TRIM3 TRIM33 TRIM34 TRIM35 TRIM38 TRIM4 TRIM41 TRIM47 TRIM5 TRIM65 TRIM69 TRIO TRIP4 TRIP6 TRIR TRMO
TRMT1 TRMT10C TRMT13 TRMT2A TRMT44 TRMT5 TRMT6 TRNAU1AP TRNP1 TRUB1 TRUB2 TSACC TSC22D1 TSC22D2 TSC22D4 TSEN15 TSEN54 TSFM TSG101 TSGA10 TSHR TSHZ1 TSLIG2 TSLIG3B TSLIG3C
TSN TSPAN10 TSPAN13 TSPAN19 TSPAN4 TSPAN8 TSPYL1 TSPYL4 TSR2 TSSC4 TSSK3 TSTD2 TSTD3P TTBK2 TTC1 TTC13 TTC17 TTC19 TTC21A TTC21B TTC23 TTC23L TTC24 TTC27 TTC31
TTC32 TTC39C TTC5 TTC6 TTC7B TTF1 TTI2 TTLL1 TTLL12 TTLL4 TTLL6 TTLL7 TUBA1A TUBA1B TUBA4A TUBAL3 TUBB2B TUBB3 TUBB8 TUBG1 TUBGCP3 TUBGCP5 TUBGCP6 TUFM TUFT1
TUSC2 TUT1 TUT7 TVP23B TWF1 TXK TXLNB TXNDC9 TXNRD1 TXNRD2 TYK2 TYRO3 TYW1 TYW2 TYW3 TZMP1 U2AF2 UACA UBA5 UBA6 UBAC2 UBAP2 UBASH3B UBC UBE2A
UBE2B UBE2D1 UBE2E3 UBE2F UBE2F-SCLY UBE2G2 UBE2J2 UBE2Q1 UBE2R2 UBE2V1 UBE2V2 UBE2Z UBE3B UBE3C UBE3D UBE4B UBL5 UBN2 UBOX5 UBQLN1 UBQLN2 UBQLN4 UBR1 UBR3 UBR4
UBR5 UBTF UBXN11 UBXN2A UBXN4 UBXN6 UCN2 UEVLD UFM1 UGGT1 UGP2 UGT2B15 UGT2B4 ULBP1 ULBP2 ULBP3 ULK4 UMODL1 UMPS UNC13B UPF2 UPK3BL1 UPP1 UQCC1 UQCC4
UQCC6 UQCR11 UQCRB UQCRQ UROD USE1 USF1 USF2 USHBP1 USP10 USP11 USP14 USP19 USP2 USP21 USP22 USP3 USP30 USP32 USP35 USP36 USP38 USP39 USP40 USP42
USP43 USP44 USP47 USP5 USP54 USP8 USP9X UTP11 UTP14A UTP23 UTP25 UTP4 UTRN UTS2B UXT VAMP8 VANGL1 VARS1 VASP VCP VCPKMT VDAC2 VEGFA VEPH1 VEZF1
VEZT VIM VIRMA VMP1 VPS11 VPS13D VPS25 VPS28 VPS29 VPS33A VPS33B VPS35L VPS37B VPS37D VPS41 VPS4A VPS4B VPS50 VPS51 VPS52 VPS72 VPS9D1 VRK1 VRTN VSIG1
VSIG10 VSTM2L VSTM5 VTA1 VWA5A VWA5B2 VWA8 VWC2L VXN WASHC3 WASHC5 WBP1L WBP2 WDFY1 WDFY2 WDPCP WDR1 WDR11 WDR13 WDR24 WDR25 WDR26 WDR31 WDR36 WDR38
WDR43 WDR45B WDR48 WDR53 WDR54 WDR62 WDR7 WDR70 WDR74 WDR77 WDR83 WDR83OS WDR89 WDR90 WEE1 WIPF1 WIZ WLS WNK4 WNT2B WNT3 WNT5A WRAP53 WRAP73 WRNIP1
WSB1 WSB2 WTAP WWC1 WWC2 WWOX WWP1 WWTR1 XDH XIRP2 XKR9 XPNPEP1 XPO4 XPO6 XPOT XRCC2 XRN2 XTBD1 XXYLT1 YAE1 YAF2 YAP1 YARS1 YBEY YBX1
YBX3 YDJC YIF1A YIPF2 YIPF3 YKT6 YME1L1 YOD1 YPEL1 YTHDC1 YTHDC2 YWHAG YWHAH ZBBX ZBED6 ZBTB10 ZBTB11 ZBTB20 ZBTB22 ZBTB34 ZBTB35 ZBTB38 ZBTB4 ZBTB40 ZBTB45
ZBTB49 ZBTB8A ZC3H10 ZC3H11A ZC3H12A ZC3H12C ZC3H13 ZC3H4 ZC3H6 ZC3H7A ZC3H7B ZC3HC1 ZCCHC2 ZCCHC24 ZCCHC4 ZCCHC8 ZDHHC13 ZDHHC17 ZDHHC5 ZEB1 ZEB2 ZER1 ZFAND4 ZFAND6 ZFC3H1
ZFHX2 ZFHX3 ZFHX4 ZFP1 ZFP36L1 ZFPL1 ZFR ZFTRAF1 ZFYVE9 ZGPAT ZHX3 ZKSCAN1 ZKSCAN3 ZKSCAN4 ZKSCAN5 ZKSCAN8 ZMAT2 ZMIZ1 ZMIZ2 ZMPSTE24 ZMYM4 ZMYND10 ZMYND11 ZMYND12 ZMYND8
ZNF106 ZNF114 ZNF117 ZNF12 ZNF133 ZNF134 ZNF138 ZNF143 ZNF148 ZNF16 ZNF165 ZNF174 ZNF175 ZNF181 ZNF195 ZNF2 ZNF20 ZNF205 ZNF211 ZNF213 ZNF215 ZNF217 ZNF219 ZNF225 ZNF226
ZNF227 ZNF233 ZNF234 ZNF239 ZNF251 ZNF254 ZNF256 ZNF26 ZNF263 ZNF264 ZNF266 ZNF276 ZNF280C ZNF280D ZNF281 ZNF286A ZNF3 ZNF30 ZNF304 ZNF311 ZNF320 ZNF324B ZNF326 ZNF329 ZNF337
ZNF343 ZNF35 ZNF350 ZNF354A ZNF365 ZNF384 ZNF391 ZNF394 ZNF395 ZNF398 ZNF410 ZNF416 ZNF417 ZNF419 ZNF425 ZNF440 ZNF442 ZNF444 ZNF451 ZNF461 ZNF462 ZNF490 ZNF491 ZNF503 ZNF511
ZNF514 ZNF519 ZNF521 ZNF524 ZNF530 ZNF547 ZNF549 ZNF554 ZNF555 ZNF558 ZNF566 ZNF575 ZNF579 ZNF580 ZNF581 ZNF584 ZNF586 ZNF587B ZNF589 ZNF593 ZNF594 ZNF609 ZNF611 ZNF613 ZNF621
ZNF623 ZNF641 ZNF652 ZNF653 ZNF658 ZNF669 ZNF670 ZNF670-ZNF695 ZNF674 ZNF678 ZNF681 ZNF687 ZNF692 ZNF695 ZNF696 ZNF697 ZNF7 ZNF704 ZNF705A ZNF707 ZNF721 ZNF749 ZNF76 ZNF770 ZNF772
ZNF774 ZNF775 ZNF776 ZNF783 ZNF785 ZNF786 ZNF791 ZNF8 ZNF800 ZNF804A ZNF808 ZNF827 ZNF83 ZNF837 ZNF839 ZNF846 ZNF860 ZNF878 ZNF92 ZNFX1 ZNHIT1 ZNHIT3 ZNRF2 ZRANB2 ZRANB3
ZSCAN16 ZSCAN2 ZSCAN23 ZSCAN26 ZSCAN31 ZSCAN32 ZSCAN9 ZSWIM3 ZSWIM4 ZSWIM7 ZW10 ZXDB ZZEF1

Transcription factor: HOXC5 (homeobox C5)
